GO term: actin filament organization
Species: Aspergillus nidulans FGSC A4
Database: Gene Ontology annotations
Description: A process that is carried out at the cellular level which results in the assembly, arrangement of constituent parts, or disassembly of cytoskeletal structures comprising actin filaments. Includes processes that control the spatial distribution of actin filaments, such as organizing filaments into meshworks, bundles, or other structures, as by cross-linking.
Identifier: GO:0007015
Synonyms: actin filament organisation
Parent terms: is a supramolecular fiber organization; part of actin cytoskeleton organization
Child terms with annotated genes: actin polymerization or depolymerization (10); actin nucleation (9); actin filament network formation (1); actin crosslink formation (1); actin filament bundle organization (4); actin filament branching (1); actomyosin contractile ring assembly actin filament organization (2)
Aspect: biological process
Evidence codes: IBA biological aspect of ancestor; IEA electronic annotation; IMP mutant phenotype

Genes annotated directly (1):
- sac6 (fimbrin): involved in, IEA | acts upstream of or within, IMP PMID:18331474

Genes annotated directly: involved in, IBA; IEA (4):
ANIA_01768 ANIA_02756 ANIA_06341 capA

Genes annotated directly: involved in, IBA (14):
- ANIA_01935 (calponin homology domain protein)
- ANIA_03171 (putative Rho-like small GTPase)
- ANIA_03696 (epsin)
- ANIA_05686 (tropomyosin tpmA)
- ANIA_08862 (myosin 2)
- ANIA_08877 (ELMO/CED-12 family protein)
- ANIA_10515 (putative serine/threonine protein kinase)
- cdc42 (Rho family GTPase cdc42)
- myoA
- racA (Rho family GTPase racA)
- rho2 (putative Rho GTPase Rho 2)
- rho3 (Rho family GTPase RHO3)
- rhoA
- rhoC

Genes annotated directly: involved in, IEA (4):
- ANIA_00163 (rho GDP-dissociation inhibitor)
- ANIA_02222 (GTPase-activating protein GCS1)
- end3 (cytoskeletal adaptor protein SagA)
- pbsA

Further genes annotated to more specific terms (19):
ANIA_00140, ANIA_00306, ANIA_00673, ANIA_00837, ANIA_01306, ANIA_02317, ANIA_04919, ANIA_05778, ANIA_06685, ANIA_07289, ANIA_07707, ANIA_08065, ANIA_08698, ANIA_09463, ANIA_10942, ANIA_10980, ANIA_11104, pfy1, sepA
